Organism: Danio rerio
Source: Alliance of Genome Resources disease annotations
Evidence codes: IEA electronic annotation

Associated genes (1):
- cpt1a2b (carnitine palmitoyltransferase 1A2b): implicated via orthology, IEA based on CPT1C (Hsa)

Disease: hereditary spastic paraplegia 73
A hereditary spastic paraplegia that has material basis in mutation in the CPT1C gene on chromosome 19q13.
Identifier: DOID:0110818
Synonyms: autosomal dominant spastic paraplegia 73; autosomal dominant spastic paraplegia type 73; SPG73
Parent terms: is a autosomal dominant disease; is a hereditary spastic paraplegia
